Organism: Homo sapiens
Source: Gene Ontology annotations
Aspect: biological process
Evidence codes: IDA direct assay; IEA electronic annotation; ISS sequence or structural similarity

Genes annotated directly (3):
- HCAR2 (hydroxycarboxylic acid receptor 2): involved in, ISS
- C1QTNF3 (C1q and TNF related 3): involved in, IDA (has input UniProtKB:Q60994) PMID:18421280; IEA
- PPARG (peroxisome proliferator activated receptor gamma): acts upstream of or within, ISS (occurs in pulmonary artery) PMID:29695452

GO term: positive regulation of adiponectin secretion
Any process that activates or increases the frequency, rate or extent of the regulated release of adiponectin from a cell.
Identifier: GO:0070165
Synonyms: up regulation of adiponectin secretion; up-regulation of adiponectin secretion; upregulation of adiponectin secretion
Parent terms: is a positive regulation of hormone secretion; is a positive regulation of protein secretion; is a positive regulation of multicellular organismal process; is a regulation of adiponectin secretion
Regulates: positively regulates adiponectin secretion
